# DIHYDROCAPSAICIN

Organism: Homo sapiens
Source: Probes & Drugs

Targets (18):
- NPSR1 (neuropeptide S receptor 1): biochemical pActivity 4.9
- CYP2D6 (cytochrome P450 family 2 subfamily D member 6 (gene/pseudogene)): biochemical pActivity 4.4
- POLB (DNA polymerase beta): biochemical pActivity 4.45
- CYP3A4 (cytochrome P450 family 3 subfamily A member 4): biochemical pActivity 4.9
- CYP2C19 (cytochrome P450 family 2 subfamily C member 19): biochemical pActivity 5.0
- PMP22 (peripheral myelin protein 22): biochemical pActivity 4.72
- MEN1 (menin 1): biochemical pActivity 4.4
- AMPC: biochemical pActivity 4.9
- FTL (ferritin light chain): biochemical pActivity 4.65
- CYP2C9 (cytochrome P450 family 2 subfamily C member 9): biochemical pActivity 5.6
- LEF: biochemical pActivity 4.9
- BLM (BLM RecQ like helicase): biochemical pActivity 4.6
- TRPV2 (transient receptor potential cation channel subfamily V member 2): biochemical pActivity 6.72
- TRPV4 (transient receptor potential cation channel subfamily V member 4): biochemical pActivity 6.72
- TRPV1 (transient receptor potential cation channel subfamily V member 1): biochemical pActivity 6.72
- CYP1A2 (cytochrome P450 family 1 subfamily A member 2): biochemical pActivity 4.9
- KMT2A (lysine methyltransferase 2A): biochemical pActivity 4.4
- TSHR (thyroid stimulating hormone receptor): biochemical pActivity 4.4
